nucleoside triphosphate catabolic process (GO:0009143)
Drosophila melanogaster, FlyEnrichr library GO Biological Process GeneRIF Predicted zscore

Set type: genes predicted for the term from their co-expression with genes already linked to it

Genes (12):
rig, nito, Pbp49, polybromo, dup, Mcm10, mod(mdg4), Art1, CoRest, CycD, polo, Ran
